Cytotoxic T cell, Peripheral blood
Homo sapiens, CellMarker 2.0

Cell Ontology: CL:0000910
Papers: T lymphocyte subsets in the peripheral blood in patients with primary biliary cirrhosis. Arerugi = [Allergy] 1989 (PMID 2589983) | Immunocytochemical analysis of cellular infiltrates in human appendicitis. Surgery today 2001 (PMID 11193739) | Mapping systemic lupus erythematosus heterogeneity at the single-cell level. Nature immunology 2020 (PMID 32747814) | Single Cell Transcriptomics Implicate Novel Monocyte and T Cell Immune Dysregulation in Sarcoidosis. Frontiers in immunology 2020 (PMID 33363531)
Tissue: Peripheral blood
Condition: normal

Marker genes (10):
- CD8B (CD8 subunit beta): experiment (PMID 33363531)
- CD8A (CD8 subunit alpha): reported as CD8; experiment (PMID 2589983, 33363531)
- PRF1 (perforin 1): experiment (PMID 32747814)
- ITGAM (integrin subunit alpha M): experiment (PMID 2589983)
- CD3D (CD3 delta subunit of T-cell receptor complex): experiment (PMID 33363531)
- KLRG1 (killer cell lectin like receptor G1): experiment (PMID 32747814)
- GZMB (granzyme B): experiment (PMID 32747814)
- GNLY (granulysin): experiment (PMID 33363531)
- Leu-2a: experiment (PMID 11193739)
- GZMA (granzyme A): experiment (PMID 32747814)
